Organism: Canis lupus familiaris
Source: Gene Ontology annotations
Aspect: molecular function
Evidence codes: IBA biological aspect of ancestor; IEA electronic annotation

Genes annotated directly (4):
- ECHS1 (enoyl-CoA hydratase, short chain 1): enables, IEA
- ECI1: enables, IBA; IEA
- ECI2: enables, IBA; IEA
- EHHADH (enoyl-CoA hydratase and 3-hydroxyacyl CoA dehydrogenase): enables, IEA

GO term: delta(3)-delta(2)-enoyl-CoA isomerase activity
Catalysis of the reactions: a (3Z)-enoyl-CoA = a 4-saturated (2E)-enoyl-CoA or a (3E)-enoyl-CoA = a 4-saturated (2E)-enoyl-CoA.
Identifier: GO:0004165
Synonyms: delta3-cis-delta2-trans-enoyl-CoA isomerase; delta3-delta2 enoyl-CoA isomerase activity
Parent terms: is a intramolecular oxidoreductase activity, transposing C=C bonds
